Organism: Xenopus laevis
Source: Alliance of Genome Resources disease annotations
Evidence codes: IEA electronic annotation

Associated genes (2):
- nr6a1.L (nuclear receptor subfamily 6 group A member 1 L homeolog): implicated via orthology, IEA based on NR6A1 (Hsa)
- nr6a1.S (nuclear receptor subfamily 6 group A member 1 S homeolog): implicated via orthology, IEA based on NR6A1 (Hsa)

Disease: oculovertebral syndrome
A syndrome characterized by variable expressivity of uveal coloboma, often associated with other ocular abnormalities, and missing vertebrae in the thoracic and/or lumber spine that has material basis in heterozygous mutation in the NR6A1 gene on chromosome 9q33.
Identifier: DOID:0070822
Synonyms: OVS
Parent terms: is a autosomal dominant disease; is a syndrome; is a Musculoskeletal Abnormalities; is a Eye Abnormalities
